ADAM28
Homo sapiens, miEAA, miRTarBase mature

microRNAs (11):
hsa-miR-651-5p hsa-miR-23b-3p hsa-miR-23a-3p hsa-miR-3913-3p hsa-miR-6511b-5p hsa-miR-6811-5p hsa-miR-23c hsa-miR-3914 hsa-miR-130a-5p hsa-miR-4717-3p hsa-miR-489-3p
